GO term: succinate-CoA ligase complex (ADP-forming)
Species: Dictyostelium discoideum
Database: Gene Ontology annotations
Description: A heterodimeric enzyme complex, composed of an alpha and beta chain, most usually found in (but not limited to) bacteria. Functions in the TCA cycle, hydrolyzing succinyl-CoA into succinate and CoA, thereby forming ATP.
Identifier: GO:0009361
Synonyms: succinyl-CoA synthetase, ADP-forming
Parent terms: is a succinate-CoA ligase complex
Aspect: cellular component
Evidence codes: IBA biological aspect of ancestor

Genes annotated directly (1):
- scsA (GTP-specific succinyl-CoA synthetase alpha subunit): part of, IBA
